Organism: Mus musculus
Source: CellMarker 2.0
Tissue: Kidney
Condition: normal

Marker genes (175):
- Acta2: single-cell sequencing (PMID 28851704)
- Akap12: single-cell sequencing (PMID 28851704)
- Alx1 (ALX homeobox 1): single-cell sequencing (PMID 28851704)
- Angpt1: single-cell sequencing (PMID 28851704)
- Arl4a: single-cell sequencing (PMID 28851704)
- Atp2b1: single-cell sequencing (PMID 28851704)
- Basp1: single-cell sequencing (PMID 28851704)
- Bgn: single-cell sequencing (PMID 28851704)
- Bok (BCL2-related ovarian killer): single-cell sequencing (PMID 28851704)
- Cavin2: reported as Sdpr; single-cell sequencing (PMID 28851704)
- Ccdc80: single-cell sequencing (PMID 28851704)
- Ccnd2: single-cell sequencing (PMID 28851704)
- Cd24a: single-cell sequencing (PMID 28851704)
- Cdh11: single-cell sequencing (PMID 28851704)
- Cdkn1c: single-cell sequencing (PMID 28851704)
- Cfh: single-cell sequencing (PMID 28851704)
- Ckb: single-cell sequencing (PMID 28851704)
- Cldn11: single-cell sequencing (PMID 28851704)
- Clmp: single-cell sequencing (PMID 28851704)
- Cmtm3: single-cell sequencing (PMID 28851704)
- Cnn2: single-cell sequencing (PMID 28851704)
- Col14a1: single-cell sequencing (PMID 28851704)
- Col15a1: single-cell sequencing (PMID 28851704)
- Col16a1: single-cell sequencing (PMID 28851704)
- Col1a1: single-cell sequencing (PMID 28851704)
- Col1a2: single-cell sequencing (PMID 28851704)
- Col23a1: single-cell sequencing (PMID 28851704)
- Col3a1: single-cell sequencing (PMID 28851704)
- Col4a1: single-cell sequencing (PMID 28851704)
- Col4a2: single-cell sequencing (PMID 28851704)
- Col5a1: single-cell sequencing (PMID 28851704)
- Col6a1 (collagen, type VI, alpha 1): single-cell sequencing (PMID 28851704)
- Colec12: single-cell sequencing (PMID 28851704)
- Cpq: single-cell sequencing (PMID 28851704)
- Csrp1 (cysteine and glycine-rich protein 1): single-cell sequencing (PMID 28851704)
- Ctsl (cathepsin L): single-cell sequencing (PMID 28851704)
- Cux1: single-cell sequencing (PMID 28851704)
- Cxcl12: single-cell sequencing (PMID 28851704)
- Cxcl14: single-cell sequencing (PMID 28851704)
- Cyba: single-cell sequencing (PMID 28851704)
- Dclk1 (doublecortin-like kinase 1): single-cell sequencing (PMID 28851704)
- Dcn: single-cell sequencing (PMID 28851704)
- Dnajc5: single-cell sequencing (PMID 28851704)
- Ece1: single-cell sequencing (PMID 28851704)
- Edn3 (endothelin 3): single-cell sequencing (PMID 28851704)
- Efemp2: single-cell sequencing (PMID 28851704)
- Eid1 (EP300 interacting inhibitor of differentiation 1): single-cell sequencing (PMID 28851704)
- Enpep: single-cell sequencing (PMID 28851704)
- Epb41l2: reported as Epb4.1l2; single-cell sequencing (PMID 28851704)
- Epha4: single-cell sequencing (PMID 28851704)
- Fblim1: single-cell sequencing (PMID 28851704)
- Fbln5 (fibulin 5): single-cell sequencing (PMID 28851704)
- Filip1l: single-cell sequencing (PMID 28851704)
- Flrt2: single-cell sequencing (PMID 28851704)
- Fn1: single-cell sequencing (PMID 28851704)
- Fstl1 (follistatin-like 1): single-cell sequencing (PMID 28851704)
- Gas6: single-cell sequencing (PMID 28851704)
- Glipr2: single-cell sequencing (PMID 28851704)
- Gng2 (guanine nucleotide binding protein (G protein), gamma 2): single-cell sequencing (PMID 28851704)
- Heph: single-cell sequencing (PMID 28851704)
- Hoxa10: single-cell sequencing (PMID 28851704)
- Hoxa11: single-cell sequencing (PMID 28851704)
- Hoxa9: single-cell sequencing (PMID 28851704)
- Hoxd10: single-cell sequencing (PMID 28851704)
- Hoxd11 (homeobox D11): single-cell sequencing (PMID 28851704)
- Hsp90b1 (heat shock protein 90, beta (Grp94), member 1): single-cell sequencing (PMID 28851704)
- Htra3: single-cell sequencing (PMID 28851704)
- Id4 (inhibitor of DNA binding 4): single-cell sequencing (PMID 28851704)
- Igfbp2: single-cell sequencing (PMID 28851704)
- Igfbp4: single-cell sequencing (PMID 28851704)
- Kdelr3 (KDEL (Lys-Asp-Glu-Leu) endoplasmic reticulum protein retention receptor 3): single-cell sequencing (PMID 28851704)
- Klhl13: single-cell sequencing (PMID 28851704)
- Lama2: single-cell sequencing (PMID 28851704)
- Lbh: single-cell sequencing (PMID 28851704)
- Ldb2: single-cell sequencing (PMID 28851704)
- Lef1: single-cell sequencing (PMID 28851704)
- Lgals1: single-cell sequencing (PMID 28851704)
- Lhfpl2: single-cell sequencing (PMID 28851704)
- Lmo4: single-cell sequencing (PMID 28851704)
- Lox: single-cell sequencing (PMID 28851704)
- Lrriq1: single-cell sequencing (PMID 28851704)
- Lsp1 (lymphocyte specific 1): single-cell sequencing (PMID 28851704)
- Ltbp1 (latent transforming growth factor beta binding protein 1): single-cell sequencing (PMID 28851704)
- Map1b: single-cell sequencing (PMID 28851704)
- Meg3: single-cell sequencing (PMID 28851704)
- Mfap4: single-cell sequencing (PMID 28851704)
- Mfap5 (microfibrillar associated protein 5): single-cell sequencing (PMID 28851704)
- Mgll: single-cell sequencing (PMID 28851704)
- Mir503hg: single-cell sequencing (PMID 28851704)
- Mllt3: single-cell sequencing (PMID 28851704)
- Mmp2: single-cell sequencing (PMID 28851704)
- Mmp23: single-cell sequencing (PMID 28851704)
- Myl9: single-cell sequencing (PMID 28851704)
- Mylk: single-cell sequencing (PMID 28851704)
- Nav3 (neuron navigator 3): single-cell sequencing (PMID 28851704)
- Ncald: single-cell sequencing (PMID 28851704)
- Ncam1: single-cell sequencing (PMID 28851704)
- Negr1: single-cell sequencing (PMID 28851704)
- Nexn: single-cell sequencing (PMID 28851704)
- Nfat5: single-cell sequencing (PMID 28851704)
- Nicol1: single-cell sequencing (PMID 28851704)
- Nkain4: single-cell sequencing (PMID 28851704)
- Nkd1: single-cell sequencing (PMID 28851704)
- Nkd2: single-cell sequencing (PMID 28851704)
- Nnat: single-cell sequencing (PMID 28851704)
- Nrep: single-cell sequencing (PMID 28851704)
- Ntm: single-cell sequencing (PMID 28851704)
- Nts: single-cell sequencing (PMID 28851704)
- Oaf: single-cell sequencing (PMID 28851704)
- Ogfrl1: single-cell sequencing (PMID 28851704)
- Ogn: single-cell sequencing (PMID 28851704)
- Olfml3 (olfactomedin-like 3): single-cell sequencing (PMID 28851704)
- Palld (palladin, cytoskeletal associated protein): single-cell sequencing (PMID 28851704)
- Pam: single-cell sequencing (PMID 28851704)
- Pcdhga9 (protocadherin gamma subfamily A, 9): single-cell sequencing (PMID 28851704)
- Pcolce (procollagen C-endopeptidase enhancer protein): single-cell sequencing (PMID 28851704)
- Pdgfra: single-cell sequencing (PMID 28851704)
- Penk (preproenkephalin): single-cell sequencing (PMID 28851704)
- Pfn2: single-cell sequencing (PMID 28851704)
- Pja1: single-cell sequencing (PMID 28851704)
- Pla2g4a: single-cell sequencing (PMID 28851704)
- Plcb1: single-cell sequencing (PMID 28851704)
- Pmp22: single-cell sequencing (PMID 28851704)
- Postn: single-cell sequencing (PMID 28851704)
- Prom1: single-cell sequencing (PMID 28851704)
- Prss23 (serine protease 23): single-cell sequencing (PMID 28851704)
- Rab34: single-cell sequencing (PMID 28851704)
- Rarb: single-cell sequencing (PMID 28851704)
- Rarres2: single-cell sequencing (PMID 28851704)
- Rcn3: single-cell sequencing (PMID 28851704)
- Rflnb: reported as Fam101b; single-cell sequencing (PMID 28851704)
- Rhoj: single-cell sequencing (PMID 28851704)
- RP23-103I12.13: single-cell sequencing (PMID 28851704)
- Rrbp1 (ribosome binding protein 1): single-cell sequencing (PMID 28851704)
- S100a10: single-cell sequencing (PMID 28851704)
- Sct: single-cell sequencing (PMID 28851704)
- Sdc2: single-cell sequencing (PMID 28851704)
- Sdf4: single-cell sequencing (PMID 28851704)
- Selenos: reported as Vimp; single-cell sequencing (PMID 28851704)
- Sema3a: single-cell sequencing (PMID 28851704)
- Sema3c: single-cell sequencing (PMID 28851704)
- Sema5a: single-cell sequencing (PMID 28851704)
- Sfrp1: single-cell sequencing (PMID 28851704)
- Smim48: single-cell sequencing (PMID 28851704)
- Smoc2: single-cell sequencing (PMID 28851704)
- Snhg18: reported as 0610007N19Rik; single-cell sequencing (PMID 28851704)
- Sparc: single-cell sequencing (PMID 28851704)
- Svil: single-cell sequencing (PMID 28851704)
- Syn3: single-cell sequencing (PMID 28851704)
- Tagln (transgelin): single-cell sequencing (PMID 28851704)
- Tanc1: single-cell sequencing (PMID 28851704)
- Tbx3: single-cell sequencing (PMID 28851704)
- Tcf21: single-cell sequencing (PMID 28851704)
- Tead1: single-cell sequencing (PMID 28851704)
- Tgfb1i1: single-cell sequencing (PMID 28851704)
- Thbs1: single-cell sequencing (PMID 28851704)
- Thbs2: single-cell sequencing (PMID 28851704)
- Thsd4: single-cell sequencing (PMID 28851704)
- Thy1: single-cell sequencing (PMID 28851704)
- Timp3: single-cell sequencing (PMID 28851704)
- Tmem47: single-cell sequencing (PMID 28851704)
- Tmsb4x: single-cell sequencing (PMID 28851704)
- Tmtc4: single-cell sequencing (PMID 28851704)
- Tnc: single-cell sequencing (PMID 28851704)
- Tpm1: single-cell sequencing (PMID 28851704)
- Trps1: single-cell sequencing (PMID 28851704)
- Tsc22d2: single-cell sequencing (PMID 28851704)
- Tshz3: single-cell sequencing (PMID 28851704)
- Wdr1: single-cell sequencing (PMID 28851704)
- Wnt11: single-cell sequencing (PMID 28851704)
- Wnt4: single-cell sequencing (PMID 28851704)
- Wnt5a: single-cell sequencing (PMID 28851704)
- Zeb2: single-cell sequencing (PMID 28851704)
- Zfp503: single-cell sequencing (PMID 28851704)
- Zswim6: single-cell sequencing (PMID 28851704)

Cell type: Medullary cell, Kidney
Cell Ontology: CL:1000504
Papers: Psychrophilic proteases dramatically reduce single-cell RNA-seq artifacts: a molecular atlas of kidney development. Development (Cambridge, England) 2017 (PMID 28851704)
